GO term: cocaine catabolic process
Species: Rattus norvegicus
Database: Gene Ontology annotations
Description: The chemical reactions and pathways resulting in the breakdown of cocaine, an alkaloid obtained from the dried leaves of the shrub Erythroxylon coca. It is a cerebral stimulant and narcotic.
Identifier: GO:0050784
Synonyms: cocaine breakdown; cocaine catabolism; cocaine degradation
Parent terms: is a alkaloid catabolic process
Aspect: biological process
Evidence codes: ISO sequence orthology

Genes annotated directly (1):
- Ces2h (carboxylesterase 2H): involved in, ISO
